Organism: Homo sapiens
Source: Gene Ontology annotations
Aspect: cellular component
Evidence codes: NAS non-traceable author statement

Genes annotated directly (4):
- SSR2 (signal sequence receptor subunit 2): part of, NAS PMID:36697828
- SSR3 (signal sequence receptor subunit 3): part of, NAS PMID:36697828
- SSR4 (signal sequence receptor subunit 4): part of, NAS PMID:36697828
- SSR1 (signal sequence receptor subunit 1): part of, NAS PMID:36697828

Further genes annotated to more specific terms (5):
- ARL6IP1 (ARL6 interacting reticulophagy regulator 1)
- SEC61A1
- SEC61A2
- SEC61B
- SEC61G

GO term: translocon complex
A protein complex that constitutes a specific site of protein translocation across the endoplasmic reticulum, which involves the signal recognition particle receptor. The complex contains a core heterotrimer of alpha, beta and gamma subunits, and may contain additional proteins.
Identifier: GO:0071256
Parent terms: is a membrane protein complex; is a endoplasmic reticulum protein-containing complex; part of rough endoplasmic reticulum membrane
Child terms with annotated genes: Sec61 translocon complex (6); Ssh1 translocon complex (1)
